Organism: Homo sapiens
Source: ChEA3 tissue library, upper GI
Content: genes co-expressed with the factor in samples of this tissue

Co-expressed genes (300):
ZNF316, ARHGEF1, ZBTB45, CSTL1, AC090286.2, RPS10P16, VMA12, SPDYE7P, HMGB1P35, PRMT2IP, SNRK, ADCY4, GOT1, CUL7, DVL1, NF1P8, LGALS9C, SERPINB6, RP1-232L22__A.1, MRGPRF, ENO1P2, OPLAH, RP11-1036F1.1, GFOD3P, NPM1P4,
RP11-65B7.2, WDR24, STEAP3, CDIPTOSP, C1QTNF9B, GLUD1P6, ZNF629, GPAA1P1, CDC25A, FBXL19, SLCO4A1, NUMA1, CSPG4P10, PA2G4P4, SUV39H1, CBR1, MX1, RPL23AP11, CTA-253N17.1, FAM181A, RPL31P57, RP3-466I7.1, ESRRA, SLC25A35, ZFP41,
TJP3, STK16, RP11-34P1.2, C3orf86P, NUTM2B, KCTD11, CKMT1A, OGFOD2, PPP1R2P4, KRT17P4, DIP2C-AS1, EXTL1, RHOF, GALNT2, GUCY2C, F11, MAN2C1, ST3GAL4, RP11-453E17.3, GPAM, RP3-382I10.7, GABRP, AF011889.5, SPTBN5, MINK1,
LRRC45, GOLGA2P7, MYLK4, BX004987.1, SKOR1, VIPR1, COLEC10, SBF1, C2CD4D, SNAPC5, RP11-206L10.2, ARMC5, GTF2A1, TOM1L2, C1RL, RAB1B, RAB4B, AL135791.1, RP11-411B10.4, WIZ, NR2F6, FOXC1, ARHGEF5, FAM168A, RNF6,
RP11-419C5.2, RP11-104G3.2, MAPKBP1, E2F4, FAM27B, NOD1, SPDYE5, HCG9P5, PHB1, NUCKS1P1, CIC, NDRG2, EGFLAM, CCDC85C, TBC1D3B, PCDHGB2, RP11-672F9.1, CAPN15, LY6D, LMO7, RPL5P25, VPS50, SDHAP1, ZNF767P, PRR12,
CDC42BPG, MT1X, CYP4F29P, RAET1L, RP11-250H24.2, RAB11FIP5, ZBTB45P2, ADAM15, OS9, SMURF1, EPN3, ENDOU, SLC45A4, FAM184A, JAK2, C20orf204, CAPN5, MYH6, FMO2, XX-FW81066F1.2, CPSF1, OR2A7, STK40, RP11-274B21.2, CLSTN2,
H3C15, H3C14, ALDH3B2, CTB-75G16.1, OR5P3, MROH1, CILP2, MRPL36, RIOX1, NUTM2A, ZNF410, ACTG1P10, HMCN2, ADAD2, PZP2P, PAK3, CCDC144NL, C21orf91, RP11-295P9.13, MCRIP2, TTC36, PIK3R6, RP4-631H13.6, SPDYE2, LGALS9B,
TFAP2E, APOM, RP5-937E21.8, CAMTA2, NEURL4, LLNLF-176F2.1, ZRANB1, HCG4B, RP11-32B5.2, PPP1R9B, PDPK2P, MALL, TMEM184A, USF2, STIM2, LMO7DN, CLCN7, RAB43, SH3BP5L, TMEM61, FDPS, RP11-1280N14.3, LBX2, FADD, TBC1D14,
DYSF, CLPB, TRPM5, RHOD, HCG4P7, SHPK, ACTG1P3, EPB41, GPR78, RP11-111F5.5, CSNK1A1, DEFB109A, AP1B1, RP11-1212A22.1, CLPTM1L, RP11-228M15.1, IFT122, RPTOR, CLUH, RPSAP18, BEND3P3, DEFB122, KRT8P46, RP11-545J16.1, PLEKHM2,
GJB5, FDPSP7, PLXNB1, ERLEC1P1, KRT17P5, ZBTB32, AC006014.8, CRB3P1, POLDIP2, ELMO2, SPDYE2B, SPINK7, UHRF2P1, TUBA1C, FBXL22, PINK1, RP11-767N6.2, TRIM42, TPRG1, RIPK4, MLEC, RNF166, AC130709.1, MUC22, GAPDHS,
REP15, CYP4F2, ZBTB45P1, KRT31, CSPG4P11, RP4-669L17.8, CBR3, PFKFB4, TCIRG1, RNASE7, RP11-231C14.6, IL9RP3, PCBP2, MAP2K1, AC068279.3, LRRC37A15P, KIZ, LTBP2, DUXAP9, HOXA1, TLE3, LRRC47, MYADML2, RAB7B, AGAP5,
ETV2, KIF1C, KRT17P7, KRT18P57, RNF186, RP11-77K12.5, RAI2, SNN, PML, ZNF512B, SYNM, DES, SPNS2, TRIOBP, EIF6, RP4-777O23.3, ASS1P1, HGF, RPS6KA2, RP11-727A23.1, NBEAL2, CD101, CYP27B1, OR6C71P, AC097374.2

Transcription factor: E4F1 (E4F transcription factor 1)
